Organism: Xenopus tropicalis
Source: Gene Ontology annotations
Aspect: biological process
Evidence codes: IBA biological aspect of ancestor

Genes annotated directly (1):
- nexmif (neurite extension and migration facto): involved in, IBA

GO term: negative regulation of neuron migration
Any process that stops, prevents or reduces the frequency, rate or extent of neuron migration.
Identifier: GO:2001223
Synonyms: negative regulation of neuron chemotaxis; negative regulation of neuronal migration
Parent terms: is a negative regulation of cell migration; is a regulation of neuron migration
Regulates: negatively regulates neuron migration
